Organism: Mus musculus
Source: Alliance of Genome Resources curated wild-type expression
Aspect: anatomical structure

Genes expressed here (13):
- Hoxb4 (homeobox B4): (TS19, RNA in situ) PMID:8625838
- Hoxb3 (homeobox B3): (TS19, RNA in situ) PMID:8625838
- Hoxb6 (homeobox B6): (TS19, RNA in situ) PMID:8104549; (TS19, RNA in situ) PMID:8625838
- Bmper (BMP-binding endothelial regulator): (TS20, RNA in situ) PMID:20807528
- Hoxa6 (homeobox A6): (TS20, RNA in situ) PMID:2575552
- Hoxc6 (homeobox C6): (TS20, RNA in situ) PMID:9242489; (TS19, RNA in situ) PMID:8625838
- Hoxa5 (homeobox A5): (TS20, RNA in situ) PMID:9603431; (TS20, RNA in situ) PMID:1976088; 1 more
- Pax1 (paired box 1): (TS20, RNA in situ) PMID:8625838
- Hoxb5 (homeobox B5): (TS19, RNA in situ) PMID:8625838
- Hoxd4 (homeobox D4): (TS19, RNA in situ) PMID:8625838; (TS20, RNA in situ) PMID:2898782
- Hoxc5 (homeobox C5): (TS20, RNA in situ) PMID:1976088; (TS19, RNA in situ) PMID:8625838
- Hoxa4 (homeobox A4): (TS20, RNA in situ) PMID:2576648
- Hoxb8 (homeobox B8): (TS19, RNA in situ) PMID:8625838

Structure: T2 vertebral cartilage condensation
Identifier: EMAPA:19359
Parent terms: is a thoracic vertebral cartilage condensation
